Organism: Homo sapiens
Source: Harmonizome dataset PFOCR Pathway Figure Associations 2023
Set type: pathway

Genes (10):
FAS SESN1 CDKN1B GADD45A TNFRSF10B BCL2 PTEN CITED2 CCND2 GADD45B

Gene list: PMC2716541__F6
Apoptosis of CD4+CD25high T Cells in Type 1 Diabetes May Be Partially Mediated by IL-2 Deprivation (Pathway Figure Optical Character Recognition, )
Study: PMC2716541
Link: https://pfocr.wikipathways.org/figures/PMC2716541__F6.html
